Transcription factor: ZNF782 (zinc finger protein 782)
Species: Homo sapiens
Database: ChEA3 tissue library, prostate
Content: genes co-expressed with the factor in samples of this tissue

Co-expressed genes (300):
TET2, PHF3, UBN2, SPICE1, GOLGB1, ZNF407, CRYBG3, BLTP1, ZNF808, CPLANE1, PCM1, ZNF780B, ZNF141, BRAF, SHPRH, KMT2C, ZNF708, ALMS1, DOP1A, ERCC6L2, MPDZ, RANBP2, BRWD1, RP11-274B21.1, DENND4A,
BIRC6, VPS13C, ATRX, ATAD2B, SECISBP2, USP34, ZNF493, ZNF417, KANSL1L, ABCA5, RALGAPA1, ZNF510, USF3, ZNF721, ANKRD36, WDFY3, ZNF91, SCAF8, AHI1, PHC3, MYO9A, ATG2B, MGA, ZNF451, ZNF483,
STX17, N4BP2L2, INVS, NKTR, SETX, ZNF280D, RC3H1, ZNF621, GCC2, CCSER1, MAGI1, INO80D, ZNF507, CHD6, HELZ, RGPD8, TAF1, ELF2, HERC1, LATS1, AFF4, ASH1L, ZFP14, ZNF586, SETD2,
BPTF, MLH3, CHD9, TAB3, ZFYVE16, KRABD5, DMTF1, SBF2, SECISBP2L, ZNF587B, ADGRV1, REV3L, AASS, PCLO, ZNF33A, NFAT5, ATXN7L1, SENP6, GOLGA4, ZNF33B, XRN1, MBD5, ZNF197, LRRTM2, CCDC144BP,
TNRC6B, RLIM, TRPM7, ZNF559-ZNF177, ZNF562, ARID2, ZDHHC21, PIAS2, RGPD6, LRP2BP, RP11-1023L17.1, CENPC, MPV17L, JMY, CLASP2, LRP6, BAZ2B, DIAPH2, ZNF189, ZNF235, SMAD2, VPS13B, NOPCHAP1, USP45, SMG1P1,
ANKRD36B, KAT6A, FRYL, SCAPER, RAPGEF6, ZNF224, PCF11, DENND4C, ZNF462, ZBTB37, ZNF480, CEP290, DMXL1, SPDYE16, SMG1, ZNF460, ZNF841, COBLL1, ZNF37BP, ZNF37A, TEX9, FRK, ZNF254, ZNF431, ZNF81,
ZMAT1, ZNF559, AC092881.1, TTC3, TRIP11, CC2D2A, ZNF528, KATNAL2, ZNF638, ATP9B, RBM12B, PIKFYVE, RPAP2, CCDC66, GARNL3, RP11-124L9.2, MIPOL1, MKLN1, PLEKHA5, AFG2A, ZNF606, HOOK3, CCDC186, TIGD1, SPG11,
TMEM212, TVP23C, HDAC8, ARID1B, PCMTD1, CARINH, TAS2R30, CFLAR, KMT2E, ZNF292, ATXN7, RUFY3, SNX13, LNPEP, CEP350, ZNF236, ZNF440, AFF1, LUC7L2, AC073333.1, RAPGEF2, ZNF780A, SMARCA2, ZSCAN30, NFX1,
CFAP70, BMS1P1, BCLAF3, FNIP1, PDE7A, PPP1R9A, ZNF776, RELCH, KDM4C, FSIP2, EFCAB13, RANBP17, ZNF529, ZNF43, ZNF717, GPATCH2L, B4GALNT2, TAOK1, INTS6, KIDINS220, SFT2D2, SCAI, POU5F2, SLX4IP, NPIPB4,
WDR19, CFAP44, ZNF160, ARHGAP12, MCM9, ATXN3, SMC5, USP47, TTC14, ZNF880, KPNA5, ZNF704, NIPBL, GK5, REL, DPY19L3, ZNF470, ZNF767P, PHACTR2, PCCA, RBAK, KMT2A, ASTN2, ARL17B, ARHGAP28,
ABCA9, FBXO25, RUFY2, LPP, N4BP2, RIF1, FAM241A, RORA, ZNF233, UTY, MRTFB, FAM47E, HERC2P9, ZNF814, CDK12, CEP95, ESCO1, DAAM1, SLC25A27, UTRN, USP15, RGPD5, NEDD4, PUS7L, CEP85L,
ZBTB44, ARIH1, ZKSCAN8, RABGAP1, HMBOX1, CCDC125, ZNF891, ATM, GOLGA2P5, ZNF277, RFX3, ALG13, ZBTB20, BOD1L1, PREX2, CCDC171, BLOC1S6, HTN1, NOTCH2NLA, HLA-DQA1, DYRK1A, FER, POLK, PARD3B, OGT
